NELFA (negative elongation factor complex member A) (part 4 of 5)
Homo sapiens, GTRD 20.06

Method: at least one ChIP-seq meta-cluster of the factor in the promoter, -1000 to +100 bp from the transcription start site

Bound genes, continued:
HDAC7, IL11RA, LINC02610, KLC1, CYBRD1, GPRC5A, FOXA1, OTUD3, XPO6, BTG1, AMACR, RABGGTA, MELTF, PDXK, PIK3C2A, RUFY3, ENSG00000283577, ZNF836, AFG3L1P, ZC3H10, P3H4, TIMM9, AC063976.1, SETD3, LYST,
ZFX, ENSG00000245750, MRTFA, TOP6BL, ZNF18, MRNIP, WDR73, DROSHA, IL5RA, NDUFV3, FOXP4, AC133919.2, MOSPD1, SNU13, PPP5C, NFE2L3, RN7SL521P, ENSG00000226465, ENSG00000176933, PI4KB, KDM4D, ACADS, LOC124900339, NR1D1, TMC7,
ABHD16A, RNF213-AS1, RPRD2, TTLL9, TMCO1, ARMCX6, CTSD, SCYL1, YTHDC1, BKGD, RBM8A, BORCS8, TRMT10A, POFUT3, C22orf23, SOX18, PEX5, GCA, DUSP22, FAM43A, SLC26A6, AKR1C2, C11orf24, COQ5, AGGF1,
ARRDC1, MMP17, TMCO6, GTF2IRD1P1, FDXACB1, RC3H2, BCL2L2, STK24, CSPP1, CREBZF, TEFM, ZNF33B, LINC01756, DNMBP, BAZ2A, AL358790.1, TSSC2, ENSG00000272916, SLC25A17, DAD1, CCS, SLC7A5, RIC8B, ZNF589, FMO5,
NDUFS8, MIR4754, ENSG00000270136, MIR4736, ADAT3, AHI1, BMP8B, ZNF823, HLA-DMA, BZW1, ADCY7, SEMA6C, NUFIP1, ZNF772, SLC38A2, KBTBD6, ENSG00000259755, TNFRSF12A, ZNF665, MIA2-AS1, CDC25B, STK25, AC073263.2, CLCN5, LRRC46,
ZNF233, ENSG00000182057, ENSG00000254027, DEK, THUMPD1, ENSG00000274430, BTAF1, MIR210, GTF3C6, PSMD7-DT, PTRHD1, TBC1D5, NSD3, PCBP4, NECAB3, KCTD15, APOE, SMCO4, GPHRA, MIR4638, SRP19, DDOST, RPL12, FAM193A, CD63-AS1,
HM13, ENSG00000261423, PXK, NPAT, GNE, ADSL, TMEM52, TMEM203, DCAF1, RBL1, NCAPH2, VPS45, RRS1, MRPS28, HSPA8, NDEL1, KLF1, PIGZ, AQP3, POLR3E, SUB1, MPRIP, GSS, ANKRD36B, GRIPAP1,
ST3GAL1, HAND2-AS1, NCBP1, SLC44A2, CEP295, ENSG00000260572, ATP1B3, AC004825.2, EMSY, TTF2, TCEAL9, CXXC5, NOC2L, SQLE, SACS, GPATCH11, MIR638, LYSMD3, ZFPM1, SLC25A53, PRDM2, MCM8-AS1, HDGF, SEPTIN7P13, SIDT2,
PCGF3-AS1, NUP188, ADPRM, RSAD2, ZBTB21, KRABD4, RPL10A, LOC100505942, POLG-DT, KLC2, ENSG00000236021, TXNDC5, ENSG00000237753, VAT1, NUP210, TPD52, ENSG00000233902, ZNF600, MUTYH, AC034102.6, UBE4B, SRSF1, MAST2, ENSG00000259786, LINC00173,
FLACC1, NFKBIE, SLC46A3, ANKRD50, NOL4L, CCNT2, CC2D2B, CCDC7, LOC105374524, RPS5, HNRNPA2B1, TAF1A, ZBTB34, ENSG00000280426, OIP5, CIT, POGLUT3, RRM2B, RRP7BP, CENPP, CPSF2, PYGL, ENSG00000258655, DCTN1, PFDN1,
PLEKHG2, C20orf96, ZNF721, MFAP3, ESPL1, PASD1, POLR1H, P3H3, TRIM33, SIRT5, SERTAD3-AS1, ZC3H4, CHMP1A, BTG2-DT, IMPACT, LINC02307, LASP1, CIC, TULP3, TMEM147-AS1, ARMCX3, RAD51C, CLU, SPATS2, FAH,
SLC6A8, TRAPPC3, LOC102724159, NRROS, GPI, ZNF235, DBT, MRFAP1L2, GOLGA8B, FLVCR1-DT, ENSG00000235790, TELO2, ENSG00000249240, LOC124904613, HEXD, MPC2, NEK9, PANK4, SLC25A26, MLLT6, POLR2J4, LYPLAL1, INPP5F, MAD2L1, NAPG,
KDELR1, LOH12CR2, ZNF17, AL358933.1, RNF144A, TSNAX-DT, ELOVL7, SIK2, ARHGAP21, AC114488.3, LACC1, FPGT, MAST3, RTN3, GORASP2, KXD1, CSNK2A2, STARD4, AC025287.2, UNC93B1, EXOSC8, C5orf63, GIPC2, HAUS7, POU2F1,
DERL2, KPNA4, BRME1, AC127496.5, AFF4, ENSG00000255568, SLC25A35, MIR1284, MYB, CFLAR, NOTUM, ENSG00000176912, SLC17A5, UGT8, ZNF785, PRPSAP2, NIBAN1, SETD1B, TMEM177, KMT2E, FAM241B, ENSG00000224157, ATAD2B, PTCD3, NICOL1,
RAB27A, ENSG00000204055, ZBTB39, ATF7IP, SPRY4, DNTTIP1, DNM1, RPL8, CLDN6, SLC30A10, ZNF7, POLR2D, TMEM87A, RHEBL1, TTLL12, CDON, PARD6B, WDR53, VPS37B, FBXO2, PCGF3, CD2BP2, FN3KRP, DYM, NENF,
ENSG00000248925, ZNF414, C19orf44, WRAP53, G3BP2, ACP6, CFAP184, OXNAD1, EMC10, MIR145, BHLHE40-AS1, MAPKAPK3, EFCAB7, ECM1, PAAF1, RBL2, TNPO2, HIF1A, AC027682.6, CNOT4, TP53BP1, TRAPPC2L, SNX30-DT, HSPA2, RAB33B,
TMEM242, CHM, ACSF2, FANCG, EBP, PPP1R7, HLF, IRAG2, ENSG00000270332, PHRF1, GUK1, RFXANK, CCDC137, LRRC8D, KNL1, RASSF4, Z99572.1, ENSG00000250061, TUFM, FARSB, TMEM37, TACO1, FMNL3, PSTPIP2, SLC1A4,
MOAP1, CCDC127, MYO10, COPS3, TUSC2, TMEM147, EXOSC2, STX5-DT, NDUFB9, FAM50A, RAB9A, GP6, NFKBIZ, APH1A, MYL4, HINT1, AL645939.4, TUBE1, H3-3B, NUP62CL, BEX4, PAIP2B, ENSG00000228506, IL10RA, FRRS1,
SART3, MOK, AL360012.1, MEAF6, TSPAN31, AC008655.2, LINC00896, ENSG00000253917, DPH6-DT, CRAT, MICAL2, TWSG1, ANKRD12, GRK6, FANCB, CYP2U1, VAX2, MYL12A, CHDH, SLC2A6, LGALS8-AS1, VTRNA1-2, IL1R1, RPL17P41, UBE2L5,
HNRNPAB, PKD2L2, TLCD5, GAR1-DT, GRK3-AS1, TOR3A, NLK, HSD11B1-AS1, RCCD1, DKKL1, TOP3A, DUSP10, PAOX, UBAC2-AS1, KAZALD1, AC027088.2, DRC4, ENSG00000283196, ZNF397, RF02164, KLF3, DNAJB14, SPCS2, GLG1, TMEM234,
HMG20B, SGO2, CPD, ARL3, TRIM68, PDCD7, TBXA2R, ZNF776, ZNF3, UXT, TST, STAM, DYRK4, ENSG00000279799, PRDM4, TFB2M, AK1, DALRD3, KAT14, DSN1, RAB4A, ZKSCAN2-DT, COASY, GINS2, PSMA4,
STX11, TXNDC16, FBXO41, SEC24D, FTCDNL1, ENSG00000139323, PIERCE2, AP4B1, ADD3, APEX1, ELOC, IFT57, TBC1D22A, PHB1, TANC1, BMPR2, ZNF425, NT5C, ZNF766, SAFB2, PIGK, ENSG00000250762, MEAK7, FAM234B, ZNF487,
PLK1, HTT-AS, STK35, RABL6, ZEB1, AC093752.2, STAM2, AC091212.1, VAMP8, RPF1, SFT2D3, R3HCC1, SERTAD2, SPI1, ENSG00000242756, APPL2, ENSG00000273270, MED24, MIPOL1, TMEM231, CCDC87, RNU6-8, ENSG00000228175, ENSG00000282682, BICRAL,
S100P, C2orf92, DGCR2, ZFP14, RAB24, KLHDC4, PDIA5, ARHGAP33, ENSG00000260735, TYMS, CHAC1, ATG4A, ZRANB2-DT, GAD1, FXR1, ZNF761, RBM18, WASL-DT, ENSG00000196295, PMS2P4, CASTOR1, IFT81, LINC02882, TFDP1, SLC37A3,
MBD3, NEAT1, COXFA4, DDHD1, ENSG00000254829, NEK1, DLG1-AS1, RUSC2, LOC124904411, WAC, ENSG00000111671, AP000936.1, AC114271.1, FCF1, SEPTIN9, CD58, ACBD5, PHF10, GINS3, RARB, SEC23IP, ZNF571, ADAMTS1, PHLDA2, ENSG00000196741,
EAPP, FTX, AL022313.2, TEDC1, TRIM28, SLC43A1, SERTAD3, LRRC49, LMNTD2, TMEM69, COTL1, CENPS-CORT, MPG, KIAA0319L, TBC1D2B, POLA2, PDIA3, AL158832.1, LAMTOR3, WDPCP, TRNT1, ZBTB25, PLIN2, MAK, PSMC4,
PRXL2C, SYK, ANAPC7, ENSG00000270705, INSIG2, SLC12A2, LOC124902769, UQCC5, MLKL, EPN2, TRAP1, ZNHIT3, RALA, ZNF333, ENSG00000254518, POLR2I, GKAP1, MT1X, POLR2H, PEF1, PPIE, ZNF160, MAD1L1, ATP11C, ZNF736,
AGK-DT, PLXNA3, ISG15, ZNF830, PHACTR2, AK4, SLC25A4, CARF, ACAD10, ZC3H13, ETV2, SNORD13, SLC3A2, FARS2, C1orf21-DT, NMU, ENSG00000251015, SDCBP, DSCR4, RNU4-2, SLC29A2, ABI2, BTN3A2, DPY19L4, C3,
CCDC28A, IRS1, NQO1-DT, ERBB2, DHRS7B, SLC2A11, HMGN2, PTGR2, VPS33A, PAIP1, AC004771.3, EIF5A2, NUBPL, PTGES2, SNAPIN, GDE1, ICA1L, JPT1, PRSS27, HSPA1L, ENSG00000274322, CUTC, UBE2Q2, PUS7L, TNFAIP1,
PTMS, VAPB, CFAP418-AS1, UACA, WBP2, BMI1, FAM114A2, AC010997.5, AQP10, IFITM2, RASSF8, ENSG00000255432, LINC02777, WLS, CTU2, DOLK, SRRT, EIF4G1, HERC3, TPBG, NDUFS4, ENSG00000279257, DHRS4-AS1, PDLIM7, ENSG00000283332,
RBM10, CD151, LRRC57, SP5, DPP9, AC025766.1, WDR6, TCP11L1, LINC01778, THUMPD3-AS1, PGBD1, AMN1, ENSG00000252139, ATP9B, PGP, PLCXD2, ZNF876P, PRKCA, AC009961.1, RPL41, MIR4999, PLSCR1, NR6A1, SACK1A, SPAG4,
DPY19L3, SS18, CLK4, TCF25, IL17RC, POMZP3, SULT2B1, ZNF354B, FAM117A, PAPSS1, RBAK, ENSG00000229989, FMR1, RCC1L, TAOK2, MED16, SLC10A3, TP53TG5, PYGO2, COPS9, FABP5, ADHFE1, USP20, CCDC86, EIF2AK2,
IDH3B, PSMD6, SUGT1P4-STRA6LP-CCDC180, CFL1, RIC8A, MIR760, SRGN, RPSAP31, RPS26, AC007637.1, ENSG00000240050, POU4F1, BCL10, FAF2, NEU3, TRUB2, FAAP20, PPFIBP1, MYBL2, NCBP2, TCN2, AARS2, TMEM11, STAR, STOM,
SEC61G, LINC02709, CBLL1-AS1, TTLL13, SAMD8, MDH2, ENSG00000158169, ENSG00000228782, OTX1, AC005779.2, ZNF267, POLR1E, CACUL1, AC092117.1, AP2M1, SARS1, PCF11, HSF2, PRDM10-DT, RERG, LTK, ENSG00000159239, GPR137C, VIRMA-DT, TTC23L-AS1,
RPL34-DT, ZNF318, JMJD1C, HIGD1A, SORBS1, CEP83, ENSG00000226864, KLHL11, PSMA7, NDUFAF1, LRG1, SMARCE1, COL7A1, GYS1, PNKD, ZBTB24, TBC1D23, MIMS1, TMEM263, ALDH1B1, IMPA2, TMEM86A, WWOX, ENSG00000203441, ANKHD1,
MT-TI, C2orf42, RC3H1, AKAP3, SLC39A8, GLMN, PPOX, PSCA, POP5, NDUFS6, RHNO1, PRDM11, PTPN11, USP15, PPFIA3, EFL1, CCDC125, TRABD-AS1, ENSG00000268870, TMF1, TRABD, FAM135A, CBX4, MIR6737, ATP6V0D1-DT,
FAM13B, ACP2, TMEM237, CFAP298, ST20-MTHFS, PSMD5, ENSG00000254483, RPL35A, SLC2A8, GNB1L, RAB40B, PIF1, GFOD1, SESN1, CELSR2, SELENOO, PIM2, RPL22L1, GZF1, ENSG00000279602, BRAP, TM2D1, ARRB1, CSRNP2, NKX3-2,
DKC1, XRN2, CYP2E1, NEMP1, EIF3K, HPS5, FOCAD-AS1, HDGFL2, ACSM3, FDXR, PHB2, ZNF542P, TREX2, BCL2L12, NDUFA3, RAD51AP1, DUSP2, PRKDC, FAIM, IFT172, SNORA78, FXN, ENSG00000232445, MIB1, ENSG00000271949,
ENSG00000270775, TRIM24, ENSG00000260851, ANKRD23, BOD1L1, GRAMD2B, SLC43A2, BBS9, RAC2, MTMR14, BPGM, SPOUT1, AL139288.1, FBXL14, DPH7, TMEM11-DT, IFT54, HLTF, EHD4, SLC50A1, GRM7, ENSG00000253981, ZNF580, PRADC1, MIR3613,
CARD10, GNB1, TIRAP-AS1, RBBP9, UBE2A, YTHDC2, ASAP3, RWDD1, CLN8, ESR2, TADA1, AL442128.2, ZNF282, AL662791.1, USP22, DVL2, TRIOBP, SUPT16H, CACNB3, MTRES1, RNY1, SPECC1L-ADORA2A, CINP, LOC105370941, AC006483.2,
XKR9, STAT2, C19orf12, AC010735.2, JAK2, APOO, FYN, FAABTP, HSP90AB1, AC110285.6, KLLN, FOSL2, MYO6, MTFP1, ENSG00000197912, FOXN2, ENSG00000229931, AC069148.1, ARHGEF1, CLINT1, ASB1, IQSEC1, COL18A1, ADPRHL1, MRPS15,
ZNF250, ENTPD6, ERCC1, ENSG00000279691, NEK7, FZD2, NLRP7, ENSG00000245281, PYCR2, ENTREP3, RASD1, NAA16, RSRP1, HBQ1, SSU72-AS1, ENSG00000267144, LOC105372295, PEMT, SMIM12, RIBC2, BBS7, ZBTB22, NSMCE2, FAM185A, EIF1B,
RPL32P3, FLNC, KIF18A, SMIM14-DT, ENSG00000283403, RAB30-DT, PIP4K2C, CENPH, AP005137.2, ADARB1, COX7A2L, UQCR10, CCDC136, CNOT9, JRK, ENSG00000267852, DERA, PROCA1, AP5B1, LTBR, MIOS, SDHAP1, MARCHF7, PET117, DDX47,
PKD2, RUVBL1, MDP1, AC012676.3, LRRC8E, SCAF1, STAMBP, IDI1, AL391069.3, SP3, ARHGEF18, CLGN, SIMC1, KSR1, ENSG00000275646, AHDC1, PPIG, SCAMP2, KCNH5, USP18, ENSG00000215838, OSBPL5, EIF4A3, PIP4K2B, KIF1C,
MACO1, TBCK, FAM3C, RNU6-2, MRPS12, PLPBP, ZNF177, USP46-DT, CD99P1, MAN2B2, ARIH1, CYSTM1, ENSG00000261575, CFDP1, ZDHHC23, FAM219A, RPS27A, SCAP, SLC29A1, TMEM68, MMADHC, THAP8, RBM5, KCTD19, TMED5,
ZNF609, CFAP97, LOC124900275, PTPN23, CCT6P1, LRRC47, RASSF1-AS1, AKAP11, NELFA, SMNDC1, ZNF670, EEIG1, FAM111B, MIR146B, ENSG00000270607, MIR3913-1, TRIAP1, STK40, ADARB2, SLC9A1, LRRC37A3, LEMD3, TANGO6, RAB3GAP1, IFT70A,
GPANK1, WDR7, FAM217B, C11orf68, SMU1, SERHL, WHSC1L2P, IGFLR1, ENSG00000186152, GSTO2, ENSG00000272410, DNAJB9, UBA2, PLPPR2, MEF2C, ZNF843, CD46P1, PPP2R5B, HNRNPA3, PUM2, WDR83OS, SLC1A3, SLC23A2, CDS2, FLVCR1,
ENSG00000226445, RNVU1-26, SDE2, LIN7C, FDFT1, ENSG00000254791, PABPN1, FAHD1, BRD4, MTFMT, CCDC92, POLR1B, FBXL15, MPP1, DNAJB4, NSD1, PFKL, POLI, SLC25A38, GORASP1, LINC01446, TMEM243, FAM86EP, MYL12B, ENSG00000213160,
TRGV7, GOT2, LINC01029, ODAD4, IL5, SFI1, HPRT1, TM7SF3, NUTM2A-AS1, GAPDH, GLB1L, ENSG00000267751, KLHL24, ZNF692, MECR, LDLR, SLC2A1, C11orf91, UQCRC2, FXYD5, MLF1, ENSG00000248092, ANKRD52, TRMU, EPC2,
AHCTF1, BTBD1, FIZ1, THEM4, ASCC1, TTLL7, HSPA4, HASPIN, HARBI1, ABCF2, TIMM17A, SRPK1, HIPK1, BCS1L, EARS2, RPL3L, ZFX-AS1, SNORD95, ZNF706, DYNLT2, GRPEL2, SYAP1, STK17A, TMEM256, PRH1,
HERC1, LOC105369885, COL6A4P1, CLK3, ZNF254, SREBF1, SKIC8, KLK1, LIAT1, SLC2A1-DT, RHOBTB3, ENSG00000269110, AP000350.5, MSH3, OSER1-DT, ZNF611, SOCS2, KAT6B, SDCBP2, MED26, SEMA4A, ZNF280B, DHCR24, CCZ1, RHOH,
BAIAP2, UQCC3, ALG11, DTL, LIMK1, RAP1A, ESPN, TUBA1C, NAPRT, NFIC, MISFA, MLLT1, RENBP, SNN, GTF2H4, CNP, H2AC11, ITGB1BP1, LINC01607, PTGER4, CIB2, ENSG00000063587, SELENBP1, SPTAN1, SELENON,
DNAAF4-CCPG1, RFXAP, MILIP, COMT, SCARB2, FBXL2, ENSG00000166272, STRA6, MT-TM, H4C1, PARP12, CSNK1A1P1, CCDC126, AIRIM, PIK3C3, THAP12, ENSG00000266969, SLC2A13, EEFSEC, MAFB, CD59, LITAF, ENSG00000253172, TCF7, PIGV,
CSE1L, PPM1B, MT-TV, ARHGAP12, TRIP10, ENSG00000269038, METTL2B, SENP6, MOCS2, NMRAL2P, PPP2R5E, GLI4, KCNK1, TMEM216, WDR70, NFYC, MRPL30, ENSG00000265257, KLHDC2, C1orf53, TTC31, JUN, PPT2-EGFL8, ENSG00000279613, LTV1,
LRRC20, ELP2, ZNF654, SUSD6, HSPA1B, TMCC1, CARD19, CFAP20DC, ERMAP, INTS5, SLC16A1, NSMCE1-DT, INF2, EMP2, RPL35, CAMKK1, DUS1L, ENSG00000263307, MAP4K1, NEIL2, SPOP, SLC25A25, SETDB2, NDUFA8, FAR1,
FAM131B-AS2, FLNC-AS1, PET100, PTPA, NPHP4, HSPH1, XYLB, LOC102724023, CHSY1, SULT6B1, SRSF4, MAP4K1-AS1, RHD, ENSG00000233871, RBBP6, DIAPH1, MNX1, MED31, NBEAL2, SLC19A2, ZNF420, ZNF26, PBX3, AC092720.1, NAA50,
SCLY, KLHL9, ARID4A, IL6R, FLAD1, ENSG00000228065, KLHL22, PUM3, YWHAE, ENSG00000196951, HAUS8, TNFRSF1A, HSPA9, STX2, BTBD2, TPMT, EP400, FAM89B, AL512604.3, DAP3, DCP1A, INTS12, PCSK7, ODC1, ENSG00000255292,
SOX6, MIR142HG, STK11IP, MCIDAS, HSPE1, SNHG15, TTC36-AS1, DDX49, SLC25A46, ENSG00000243479, MIR7845, ENSG00000264300, ENSG00000249249, FGD5-AS1, VRTN, ZFP36L2, ATG101, C17orf75, MED6, HCCS, MSL2, CASKIN2, MIIP, ELAC2, SPIRE1,
ODR4, GXYLT2, ENSG00000259347, TOMM40, DNM1L, SLC49A3, ZNF236-DT, RNVU1-21, RNF25, CPTP, H2BC6, BAG2, TNNI3, WDR25, EIF3L, AC092944.1, SLC10A7, S100A11, CFAP210, ATP5PF, NIPBL, STARD3, UBR5, TYK2, MOSPD2,
ENSG00000100101, RNU12, UNC5B, CHAMP1, IKBKE, ZNF559, RARG, THAP9, SDCCAG8, BCAS2, PIP4P2, U8, ELOVL6, Z94721.1, ATG12, MLXIP, COX18, FYTTD1, LAMTOR2, ENSG00000232065, HIPK3, SARAF, BORA, RPS4X, ARSA,
GNAS-AS1, ENSG00000259943, ZNF396, ENSG00000223635, C22orf39, RBM26, PLCB3, RPS2, EGFL7, HPS4, PFDN4, CDCA3, LSM11, CIP2A, CKS2, CDC20, BOLA3, MRPL44, THAP7-AS1, AP003419.2, NR3C1, DICER1, SPACA6, RRM2, NAA50P2,
BCDIN3D-AS1, MBOAT7, DENND3-AS1, ROMO1, GNL3L, CAP1P2, CENPW, ESRRA, TIMMDC1, RIOX2, PPRC1, ENSG00000279164, IBA57, ENSG00000237436, MIR3124, CFAP99, LOC124909425, RFC1, ZNF626, STXBP2, CERT1, ZNF417, FAT1, FAM131A, DIPK1A,
GTF2IP12, CZIB, IGSF11-AS1, EPHB6, DAXX, CFAP68, ERFE, YY1AP1, ENSG00000247844, PCBP2, SSRP1, UVRAG, SLC35D1, ST7-OT4, ZSCAN22, RBM15, ANK3, ENSG00000258446, CNOT1, PPFIA4, ENSG00000259595, ENSG00000234571, ENSG00000239969, ENSG00000212127, AL355297.2,
LLPH-DT, AC080013.5, TCP1, ENSG00000278982, FRS2, SLC1A5, RNF11, LOC122526780, AC079313.2, MAP2K4, OFD1, RPL32, RMRP, ZSCAN5A, LTA4H, MTBP, ENSG00000230530, CRIP1, ILRUN, RAD9A, AC022364.1, AC091045.1, PPP1R13B-DT, NDUFV2, SCFD1,
AC090607.5, POLR2B, ZCRB1, NDUFAB1, SLC26A1, BBX, STING1, ARHGAP19-SLIT1, GNAS, LINC01558, VTRNA2-1, ZFYVE16, MICALL2, CALCOCO1, SP100, QTRT2, ANGEL2, ZNF189, PNKP, RFNG, AC008686.1, NPHP1, MCM8, CLCN2, DLL1,
MEIG1, RUFY1, BIRC6, COA8, VPS37D, LOC124902629, ZNF768, PBX2, BTN3A1, WRN, ARMCX5, BID, POR, MCF2L2, TEP1, ENSG00000249740, MTCL2, PSPC1, AL020997.2, ZNF703, RAB2B, MT-TL2, ENSG00000233937, XYLT2, EMC4,
B3GALT9, ENSG00000268643, LINC02722, ENSG00000233766, AL138895.1, CDC16, PKN2, OPA3, TXNL4B, SENP7, HSPA13, AC020659.2, ZNF544, LOC105372480, ENSG00000176124, RYK, FBXO7, ENSG00000279306, AGPS-DT, ENSG00000261884, AF129408.1, CREBBP, PHLPP2, ZNF248, ACAT1,
PARP16, SERINC5, PXN-AS1, SLC24A1, RMI2, KMT2A, ENSG00000262728, ENSG00000273004, AC090912.1, ARHGAP29-AS1, BCAT1, CT55, ZNF493, TAF9, DNTTIP2, UCK1, KBTBD3, PRKCE, RWDD4, NOMO1, PARP1, ACO1, VAV1, GRK2, ARF3,
EREG, TTC1, ZNF286A, SLC7A8, TCEANC, NHLRC4, DEPDC5, FLCN, ZSCAN31, BCLAF1, PUM1, CFAP69, TTC17, XPO1, ENSG00000260281, TMEM14A, MAGOH-DT, CEP72, LINC01011, GABRQ, YTHDF1, EI24, AC048341.2, MGST1, BLOC1S6,
RIPOR1, SLC35D4, ZNF644, HOOK2, ST3GAL3, ESS2, IFT74, CYP46A1, DECR1, NPLOC4, PCGF1, ARHGAP11B-DT, KASH5, APOL2, LYRM4, ZBTB18, MAP3K14, PDE11A, MSH2, JAGN1, SLC38A9, ZC3H12C, NUCLEOLIN, SLC68A1, RNF31,
ENSG00000269054, EXD2, UQCC1, UBE2J1, SMG1, TATDN2, SGMS1, PTGR3, DDB2, ABHD3, SKP1, GFOD2, DLX1, CAT, NUP54, TICAM1, TRAFD1, R3HDM1, AC105137.2, AC132872.1, VCPIP1, TBKBP1, ENSG00000233509, ENSG00000267322, NIPA1,
HAUS5, CAMLG, ZRANB2, ENSG00000255073, OLMALINC, ZNF205, FBXL12, PCM1, SOCS7, TRMT44, ENSG00000257379, KRT10-AS1, KIAA2013, METTL13, RAD21L1, SLC30A1, PPARGC1B, BLOC1S3, ENSG00000247324, NFE2L2, PGAM5, MOCS1, SNX6, SLC20A1, RHBDD3,
MED22, EXOSC7, LAS1L, TMCO4, TBCC, AL132857.1, PTMA, FBN1, HLA-C, CDCA2, LINC01970, LOC105372738, ENSG00000159216, ZC3H15, LPGAT1-AS1, WRAP73, DHX35, NBDY, ENSG00000232412, SACM1L, RALGDS, UBE2J2, VPS9D1-AS1, RCOR3, HLA-B,
PBDC1, C19orf67, KIF23, TAOK3, CDK9, RPL11, TMEM141, CHCHD4, BRD3OS, SNX27, VDAC3, GPRIN1, NDST1, ENSG00000214347, ZFYVE19, MINK1, C1orf35, HCG18, PARS2, MT-TT, ENSG00000226553, HMX3, MLF1-DT, CCNE2, YIPF5,
TGM2, ENSG00000232063, ENSG00000264545, SPPL2B, PFKP, ENSG00000260093, FKBP1A, FAAP100, BTN2A3P, GUCD1, ENSG00000259753, PLD3, DMAP1, AL162231.2, BEX2, ENSG00000279069, PARK7, RPL23AP82, LRRFIP1, ENSG00000280303, PCDH1, DNLZ, PCSK4, CD69, TMEM128,
PPP3CA, ZNF436-AS1, ZNRF1, WDR26, TIGD7, FBXL3, MYL6B-AS1, AP000781.1, LINC02018, CTNNB1, CBLL1, ZNF572, PFKM, RASSF5, FRYL, AC097532.2, RAVER1, SPTSSA, ENSG00000249085, PARVB, IQGAP3, IMPDH2, ZNF524, ENSG00000267299, EEF1AKMT3,
TEX261, MIR6089, MEIS2, RNF166, ATP2C1, TRIM6, CUEDC2, MANEAL, RN7SL525P, OAF, GIPC1, GNGT1, ZNF627, FPGS, IRF3, KANSL3, ABT1, ZFP30, NALT1, SPRTN, RAB31, PTPN21, COQ4, SNHG10, MDC1,
HYAL2, MDM4, AL080276.2, ANXA1, RPS7, SUCLG2, CD46, LIAS, ENSG00000257488, EXOC3L4, ENSG00000259717, MAP2K5, ENSG00000225407, DOLPP1, RNVU1-6, ZNF136, VAMP3, TMEM219, RPS15A, RNU6-92P, ZNF800, PAX8-AS1, PFAS, NUP153, MTCH1,
OSGEPL1, AL137009.1, PJVK, SMARCC1, ENSG00000263020, IDNK, NQO1, ZNF570, ZPR1, LARP1, RAD50, TACC3, PLOD1, GDPGP1, MIR574, PALS1, AEN, NFE2, DAGLB, MIR6790, ZNF574, HGS, DESI1, SPRING1, CCDC91,
AHI1-DT, ATAD3B, RNU7-27P, MAFF, GALC, COPS8-DT, WSCD2, AL139286.2, ENSG00000277602, EIF2B3, DOHH, TWF1, PTEN, EFHD2, ENSG00000261071, SLC25A5, PPP1R3C, CDK1, IPO9-AS1, USP33, VPS29, ODF2, EDF1, ENSG00000271040, HSF4,
RBM38, CNNM2, TSGA10, ZSCAN18, DIPK1B, DIAPH2, IPMK, PABPC1, LMBRD1, ITGB5, MRPL51, LINC02226, MYSM1, COX4I1, CIAO2A, MRPL2, LOC124904535, ECT2, ENSG00000272273, VPS28, PGM2, EP300, CAD, SLC26A11, EED,
EXOSC4, PSKH1, TASOR, H4C4, ISCA1, ENSG00000283321, ARL14EP, ENSG00000253695, H4C12, SPATA4, AP5Z1, YAE1, CCPG1, ADAMTS6, LINC00910, TCAF1, AC010205.1, CCDC112, PHLDA3, PLAA, MTHFSD, UBP1, C1orf122, LINC02259, SLX4,
CYB561, DSTN, SLC25A42, TMEM198, CLUHP3, MAGEB2, EIF3F, LYRM9, TBCD, PRKCB, EIF2S2, UBE2D2, RPP30, ENSG00000205534, RCE1, MRPL36, THAP5, MRPL38, VPS18, FAM133B, GPSM2, PANX2, LINC00881, DRAP1, GRK3,
CERS4, FTSJ1, CPNE2, IDH1, ACTR3B, PURA, SLC35E2B, UBE2Q2P7, MPZL1, CILK1, BX323046.1, MTR, MCMBP, PAPOLA, ZFAT, SPTB, PAK2, ENSA, CYRIB, LRP3, AKAP9, ENSG00000232098, CENPC, CNKSR1, NT5DC1,
ATP5MC2, TPD52L2, SEPTIN10, ATP6V0E1, LDAF1, WDR11, URB1, DHCR7-DT, SBF1, ERCC6, NPL, ENSG00000262633, B4GALT2, ENSG00000258653, PACRG, MOV10, RFX7, BCL2L2-PABPN1, DNAH14, PTK7, TUBB3, LOC124904890, RPL7, ABRAXAS1, SLAIN2,
UQCRB-AS1, C5AR1, KLF15, IGF2R, ERAP1, ZNF510, LIN52, LOC124903031, ACTR6, TRNAU1AP, CCT4, RPS27AP4, UBN2, POM121C, BEX3, CTDSP1, WIPI2, CSDE1, INTS2, PCOLCE, DIABLO, MIR4458HG, MRPL40, C15orf40, NNT,
ST6GALNAC1, QSER1, MAP3K10, PSMD12, C6orf120, MIR5696, ZBTB26, CENPB, NACC1, MGST2, HERC4, ZNF500, SLX9, ZNF335, NME6, IGFBP7, TCAM1P, FCHSD1, LINC03143, ENSG00000254732, ZNF79, ENSG00000281010, ST3GAL2, PNRC1-DT, ENSG00000223475,
BTF3, ARRB2, BUD13-DT, CCNT1, C8G, B4GAT1, CASC2, SNAPC3, PIAS1, TRIM21, RIMS3, RPL19, TMOD2, NARF, SLC11A2, AL592295.4, WDR47, BCAR1, MIER1, TBC1D32, ZAR1L, C1orf50, TRG-AS1, FNBP4, NOL12,
ARHGAP27, ENSG00000257303, CAPNS1, CDKL3, KCTD11, SH3BGRL3, GPR176, ARHGAP29, SPTLC1, TAF15, TRAPPC2, ENSG00000282840, SRCAP-AS1, ENSG00000133961, ZNF649, ENSG00000231188, ACAD11, VWDE, CPAMD8, POLE2, AF241728.1, PPP4R3A, ZNF551, ADAM19, ADCK5,
ATP2A2, ERV3-1, REDIC1, LMBRD2, ENSG00000267340, AC093766.1, WARS2-AS1, ZNF781, FNDC4, EFNB1, AMBRA1, SFXN5, UBE2W, PYCARD, ENSG00000256407, POLE, AK3, USF1, ZNF239, ENSG00000279329, MGST3, ENSG00000132204, ENSG00000214826, CYBA, BUB1,
ZNF268, CORO1A, ORAI2, HEIH, NUDT9, SNRNP40, ALYREF, TTC28, PPP1R35-AS1, ENPP1, RNPC3, CENPK, BBC3, CHCHD3, ZNF850, ENSG00000272772, AC243829.1, CD55, CHMP2A, C1GALT1, CNPY4, DBNDD2, SHCBP1, CENATAC, ABHD8,
RPL14, TVP23C-CDRT4, MRFAP1, MCPH1-DT, NCKAP1L, TMEM222, IL18RAP, GPRC5D-AS1, CCDC169-SOHLH2, LINC01194, NCBP3, ERP29, DECR2, IREB2, ZRSR2, PHF5A, EDRF1-DT, NARS1, PHF7, ENSG00000280277, TSLIG3B, BCL2L11, PWWP3A, PKP3, FBXL18,
RPS28, RTL6, Telomerase-vert, CEP104, PRRC2C, SEPTIN2, PGBD2, MRPL58, APBB3, LINC02356, CEP85L, NES, UTP23, ACTR3, LINC01012, GIHCG, RAC3, NDE1, PRR13, GTSE1, TTC21A, ENSG00000281311, CDCA5, MAPKBP1, ENSG00000228201,
ZMYM5, UBC, ZNF552, PARAIL, ANKRD54, KIF16B, DCPS, ENSG00000273184, CSNK1G3, ENO3, ANTKMT, ZGRF1, B3GALT6, SIKE1, ENSG00000196096, LRP6, AC139493.2, H3C9P, NTHL1, TRMT10B, G2E3, CLCN6, ENSG00000257341, OPHN1, CDC73,
CKS1B, PPP2R2D, ZNF517, AC073957.1, AC005342.1, ENSG00000223797, ASIC1, TMEM67, ENSG00000234509, ICAM4, LRRC40, ENSG00000225398, UBE3D, TCEAL4, TPRA1, AC114956.3, CFAP57, MIS18A, CCDC28B, SLC6A9, PASK, MMS22L, ZNF66, RP9, LOC105379109,
CHPF2, P2RX4, ENSG00000272525, ENSG00000228327, SNORD25, TAF8, FAM88B, ZNF14, ATP5MF, ERLEC1, CHTF18, FGF5, TPST1, ABLIM2, NQO2, PLRG1, CARS2, ENSG00000280717, CAGE1, USP3, BTD, RCC1, CCDC28A-AS1, RHOV, ENSG00000220804,
FAM20B, ATP5PB, ENSG00000270673, ATP1A1-AS1, ASB16-AS1, BYSL, ATP6V1G2, CHD6, MADCAM1, MED17, ACAA2, RPAP2, SH2D3A, TOPORS, CHML, RARS2, C1orf21, LOC124900193, HARS2, ZCCHC4, ENSG00000275069, LOC105371430, KLHL36, STRBP, STK16,
SLBP, BZW2, ENSG00000272104, LUZP1, TENT4A, RPA3, MEX3C, CUL4A, CNN1, NBPF11, GGT1, CCT3, WDR64, ZFYVE28, IER3, DEUP1, CCNO-DT, PLOD3, AL020996.1, UTP20, MRPS35, NCK1, LURAP1, AC004908.2, PDE6G,
KIAA0232, ULK4, AC090844.2, ITPA, SNRPA, EPAS1, TMEM80, ENSG00000228404, PON2, B3GALT1-AS1, ZNF808, ATXN7L1, MFGE8, MAJIN, GATC, AL353708.3, SMIM13, SMCHD1, VDAC2, ECPAS, MAPK14, SPIN3, UCP2, TMEM232, ATP10D,
TP53, BRSK1, NUDT5, B4GALT4, KIFBP, MRM3, MRPL34, TYRO3, RFC3, ZNF576, ENSG00000283580, ENSG00000258924, RAB1A, AP005329.3, KDM5A, TMEM161B, DEXI, MT2A, WRNIP1, TMEM64, BAMBI, AL627171.1, RPL26, TRMT61B, TOB1,
ELOA-AS1, TMEM14C, DDX11-AS1, AL035427.1, ACAD8, KCTD9, CRISPLD2, ENSG00000261220, APPL1, MACF1, PPP2R1A, H2AX, CTSC, PPP2CB, EP400P1, RBM19, MIR181A2HG, ARPC5, MYNN, AC117394.2, ENSG00000260927, SLX4IP, GK, PPP2R5D, MKI67,
DCPH1, SLC4A8, PHAF1, CNKSR3, CIZ1, MTA1, IARS2, AC002310.4, HCP5, NOPCHAP1, CLTC, AC104564.2, RPF2, SNAP23, SLC25A32, LAMP2, KCNQ1OT1, DLX2, HDAC3, SLC30A6-DT, CCRL2, ARHGEF25, ATRN, PHF19, ZMIZ1-AS1,
OSBPL9, NR4A2, RPL21P29, PUSL1, SLC7A7, LRCH4, MIR7155, ARPC3, SHFL, MIR3681HG, YWHAZ, FUCA1, VPS13C, UTP6, ENSG00000246250, ANPEP, SLC10A4, ENSG00000262879, JMJD7, MAPDA, SUN1, H2AC13, GMPR2, YIPF1, PLA2G4E-AS1,
SNX11, ZNF438, TOP3B, SEC24C, NAPEPLD, ENSG00000267581, RNA5SP21, KRT8, GTF2E1, TIGD6, PRR5-ARHGAP8, SERBP1, SHROOM1, UNC50, RNF115, MTX1, ENSG00000260537, MRPL9, MYO18A, WWP2, ANKS3, LOC101928295, MERTK, SSU72, CCZ1B,
TMEM102, LPCAT3, EIF3D, FEM1C, GPN2, ABHD14A, SMAP2, ZNHIT1, MATCAP1, MATR3, ANP32B, DTX3L, CCDC163, ABCB10, ENSG00000223508, NUTM2B-AS1, RAB5IF, RNPEP, YJU2B, ENSG00000260519, SAXO6, OTUD4, ZER1, CAV2, DLG1,
A2M-AS1, ARL8A, CCDC47, AHNAK2, NCAPG2, FAM219B, HSF1, LOC105376892, C19orf53, ITCH, RARS1, MICU3, MED12, VEZT, AC105935.1, EFEMP2, RRP36, ICAM1, FAM199X, RNF6, SRD5A3, ENSG00000271335, PGAP6, RFWD3, USPL1,
MRPS2, PSMB6, ENSG00000177738, POLR2J, ENSG00000272896, SNRPF-DT, ARHGDIB, EZH2, PSME3IP1, DCUN1D1, USP11, SETD4, ARFRP1, TMEM129, IBA57-DT, CHKB-CPT1B, ENSG00000272921, CHD1L, ENSG00000283117, MBD5, ENSG00000267778, MICA, CLN8-AS1, KPNA2, FGFR3,
DDX6, NBPF9, ADNP-AS1, CERS5, NUFIP2, SFT2D1, EEF2K, ENSG00000267140, SYS1, SRP14, AC002310.2, AP001160.2, ANKRD10, MAT2A, RCN2, ZZEF1, RNF187, RAD51D, WDR62, CC2D1B, MREG, RNF216, KPNB1-DT, AUNIP, CSGALNACT2,
WDR45B, MAP3K12, PDCD5, H2BC9, LINC01694, MCPH1, CPEB3, ACTR8, ADAM9, ZFAND2A-DT, GOLGA2, GABARAPL2, GRN, ANXA5, ZNF395, ZNF354A, TMEM214, TENT5D, LENG8-AS1, SPATA7, PRAME, FHIT, NSDHL, HILPDA, MTMR3,
ASCC2, ENSG00000223734, ENSG00000280233, AC011445.1, ELK4, SUMF2, MAP1LC3B2, AL731577.2, PIGQ, ZDHHC13, SACK1D, FASTKD5, ITPR1-DT, ENSG00000224358, DNAJB6, ENSG00000263809, DNAJC5, USP35, CDK18, PDCL3, ZNF567, EMD, KANSL2, INPP5B, USP25
